GO term: retromer complex
Species: Homo sapiens
Database: Gene Ontology annotations
Description: A conserved hetero-pentameric membrane-associated complex involved in retrograde transport from endosomes to the Golgi apparatus. The budding yeast retromer comprises Vps35p, Vps29p, Vps26p, Vps5p, and Vps17p. The mammalian complex shows slight variation in composition compared to yeast, and comprises SNX1 or SNX2, SNX5 or SNX6, VPS26A or VPS26B, VPS29, and VPS35.
Identifier: GO:0030904
Parent terms: is a membrane protein complex; part of endomembrane system
Child terms with annotated genes: retromer, tubulation complex (5); retromer, cargo-selective complex (4)
Aspect: cellular component
Evidence codes: IBA biological aspect of ancestor; IDA direct assay; IEA electronic annotation; ISS sequence or structural similarity; NAS non-traceable author statement; TAS traceable author statement

Genes annotated directly (19):
- ANKFY1 (ankyrin repeat and FYVE domain containing 1): colocalizes with, IDA PMID:22284051; IBA
- DCTN1 (dynactin subunit 1): colocalizes with, IDA PMID:19619496
- DENND5A (DENN domain containing 5A): colocalizes with, IDA PMID:19619496
- ENTR1 (endosome associated trafficking regulator 1): colocalizes with, IDA PMID:25278552
- MAGEL2 (MAGE family member L2): colocalizes with, IDA PMID:23452853
- RAB7A (RAB7A, member RAS oncogene family): colocalizes with, IDA PMID:19531583; IDA PMID:24344282
- SNX1 (sorting nexin 1): part of, IDA PMID:19619496
- SNX2 (sorting nexin 2): part of, IDA PMID:11102511; IDA PMID:19619496; IEA
- SNX27 (sorting nexin 27): colocalizes with, IDA PMID:23563491
- SNX3 (sorting nexin 3): colocalizes with, IDA PMID:21725319; IDA PMID:24344282
- SNX5 (sorting nexin 5): part of, IDA PMID:19619496
- SNX6 (sorting nexin 6): part of, IDA PMID:19619496
- SNX8 (sorting nexin 8): colocalizes with, IDA PMID:19782049
- TBC1D5 (TBC1 domain family member 5): part of, IDA PMID:20923837; IBA
- TRIM27 (tripartite motif containing 27): colocalizes with, IDA PMID:23452853
- VPS26A (VPS26 retromer complex component A): part of, IDA PMID:11102511; NAS PMID:18193037; IDA PMID:28892079; IEA
- VPS26B (VPS26 retromer complex component B): part of, ISS; IEA
- VPS29 (VPS29 retromer complex component): part of, IDA PMID:11102511; IDA PMID:28892079; IEA; IBA
- VPS35 (VPS35 retromer complex component): part of, IDA PMID:11102511; TAS PMID:17239604; NAS PMID:18193037; TAS PMID:24115276; 3 more

Further genes annotated to more specific terms (1):
SNX32
